Organism: Homo sapiens
Source: Enrichr library ARCHS4 Kinases Coexp
Set type: genes whose expression correlates most with the named gene across public RNA-seq samples
Resource: http://amp.pharm.mssm.edu/archs4

Genes (299):
ABTB1, AC018755.18, ACSL1, ADAM8, ADCY7, ADGRE1, ADGRE2, ADGRE3, ADGRE5, ADGRG3, AGO4, AIF1, AKAP13, AKNA, ALOX5, ANKRD13D, AOAH, AP5B1, APAF1, APBB1IP, AQP9, ARAP1, ARHGAP25, ARHGAP27, ARHGAP30,
ARHGAP4, ARHGAP45, ARHGAP9, ARRB2, ATG16L2, BCL6, BST1, BTK, C11orf21, C19orf38, C3AR1, C5AR1, CARD8, CASP1, CASP4, CCDC88B, CCR1, CCRL2, CD1D, CD244, CD300LB, CD302, CD53, CDC42SE1, CEACAM3,
CFLAR, CFP, CHST11, CHST15, CLEC12A, CLEC12B, CLEC4D, CLEC4E, CLEC7A, CPPED1, CR1, CSF2RB, CTSS, CYBA, CYBB, CYTH4, DDX60L, DEF6, DENND3, DMXL2, DOCK11, DOCK2, DOCK8, DOK3, DPEP2,
DPYD, DYSF, EFHD2, EHBP1L1, EMB, EMILIN2, EVI2B, FCGR1A, FCGR1BP, FCGR2C, FCGR3A, FCGR3B, FCN1, FERMT3, FES, FGD3, FGL2, FGR, FKBP15, FLI1, FMNL1, FOSL2, FPR1, FPR2, FRAT1,
FUT4, FYB1, GAB2, GBP2, GCA, GIMAP8, GLT1D1, GMIP, GNAI2, GOLGA8N, GPSM3, GRK2, HACD4, HCAR2, HCAR3, HCK, HCLS1, HK3, HLA-E, HRH2, ICAM3, IGSF6, IL17RA, IL1R2, IL6R,
INPP5D, ITGA4, ITGAM, ITGAX, ITGB2, JAML, KCNAB2, KCNE3, KDM6B, KLF13, LAIR1, LAPTM5, LCP1, LCP2, LGALS9, LILRA1, LILRA2, LILRA5, LILRA6, LILRB2, LILRB3, LIPN, LITAF, LPCAT2, LRCH4,
LRRC25, LRRK2, LSP1, LST1, LYN, LYST, LYZ, MAN2B1, MAP3K3, MAPK14, MBNL1, MCEMP1, MCL1, MCTP2, MEFV, MEGF9, MFSD1, MNDA, MPEG1, MS4A6A, MS4A7, MXD1, MYD88, MYO1F, MYO1G,
MYO9B, NADK, NAIP, NAMPTP1, NBEAL2, NCF1, NCF1B, NCF1C, NCF2, NCF4, NCKAP1L, NFAM1, NFKBIZ, NIBAN1, NLRC4, NOD2, NPL, NRROS, OGFRL1, OR52K3P, OSCAR, P2RX1, P2RY13, PADI4, PARP8,
PARVG, PECAM1, PIK3AP1, PIK3CD, PIK3R5, PILRA, PLBD1, PLCB2, PLEK, PLEKHO2, PLXNC1, PPM1F, PPM1M, PPP1R18, PRAM1, PREX1, PRKCD, PROK2, PSTPIP1, PTAFR, PTK2B, PTPN6, PTPRC, PTPRE, PTPRJ,
RASGRP2, RASGRP4, RASSF2, RASSF5, RCSD1, RELT, RFLNB, RGS19, RIN3, RIPOR2, RNF149, RNF166, RP11-488L18.4, RPS6KA1, S100A8, S100A9, SAMHD1, SELL, SH3BP2, SHKBP1, SIGLEC10, SIGLEC14, SIGLEC5, SIGLEC9, SIPA1,
SIRPA, SIRPB1, SIRPB2, SLC11A1, SLC12A6, SLC46A2, SLC6A6, SMAP2, SMCHD1, SORL1, SPI1, SRGN, SSH2, STAT6, STK10, STX11, STXBP2, SYK, SYNE3, TBXAS1, TCIRG1, TFEC, THEMIS2, TLN1, TLR1,
TLR4, TLR6, TLR8, TMEM154, TMEM71, TNFAIP2, TNFRSF10C, TNFRSF14, TNFRSF1B, TNFSF13, TRANK1, TREM1, TRPM2, TXNIP, TYROBP, UNC13D, USP15, VASP, VAV1, VNN2, VSIR, WAS, WIPF1, ZDHHC18

Gene list: IRAK3 human kinase ARCHS4 coexpression
